Organism: Homo sapiens
Source: ChEA3 tissue library, liver
Content: genes co-expressed with the factor in samples of this tissue

Co-expressed genes (299):
ZBTB48, TRPV1, WDR59, ENGASE, UBAP1L, PAN2, MUM1, SPG7, FAM229A, PNPLA7, RBM6, JMJD7-PLA2G4B, NEIL1, TMEM198B, CHRD, HDAC6, DNHD1, CRIPAK, CDK5RAP3, OXER1, GTF2IP20, RANBP10, STPG3, ECHDC2, LRP5L,
FAM193B, ABCD4, ZXDC, MRNIP, SLC17A9, LCN12, MLXIPL, RXRB, WASH2P, KAT2A, PLA2G4B, MST1P2, SFXN5, CENATAC, GSDMB, SKIC2, PRSS53, AHSA2P, SLC6A13, SS18L1, ANKRD24, SEC31B, MST1, MAN2C1, PILRB,
SNRNP70, TRIM66, SELENOO, ZNF788P, RECQL5, CDK11A, WASH6P, RP11-231C14.4, SH2B1, ATG16L2, ACAD10, ARHGEF10L, NAXD, INO80E, SCARF1, MST1L, DCAF8, PER1, PPP6R2, SCNN1D, TUBGCP6, GOLGA8B, CHAD, GCGR, AGAP6,
TEPSIN, RUSF1, PPP1R3E, TAF1C, HAPLN4, CLASRP, CRY2, SEMA6C, NPIPB11, ZACN, WDR27, EP400P1, SPOUT1, ABCC6, IL11RA, MIA2, GIGYF1, GLYCTK, RFNG, LUC7L, SMG1P7, AC093838.4, GOLGA2P5, DMAP1, ARFGAP2,
ENOSF1, RP11-325P15.1, HNRNPH1, D2HGDH, FTCD, RP5-966M1.6, CEP164, CPSF7, ARHGEF7, SF1, CEACAM19, DNAH1, SRSF4, GRIPAP1, VARS2, PLXNB1, PABPC1L, ACOX2, BDH1, FLCN, PEX6, SHANK3, IQCN, RP11-206L10.2, PLIN5,
CSAD, MTMR4, CDK10, ZNF10, TBC1D17, TPCN2, NSUN5P1, HEXD, GGA1, PHF8, ASXL1, SUGP2, RP11-203F10.1, NPIPB3, METTL21A, CCNL2, AMY2B, CLSTN3, PROZ, HDAC10, SAFB2, SLC6A16, LY6G5B, NPIPA1, AFG3L1P,
ABCG5, ZNF276, TTC31, TNS2, TUT1, SLC39A5, ACCS, PLA2G6, CLK1, PABPN1, STAG3L5P, EGFL8, NFATC2IP, SLFNL1, VXN, NPIPB15, NECAB2, STRCP1, EWSR1, RBM5, CDRT4, RAB17, HERC2P9, ADAMTS13, PPP1R12C,
SPATA25, NR2C1, WDR97, PPP1R13B, TSPOAP1, PRPF3, PROC, AFMID, AKT2, KLC4, DGCR8, LIMS2, GOLGA6L4, STAT2, AGXT, PITPNM2, CLDN14, STX1B, PHAF1, STAT6, CHRNA4, QRICH2, PPP1R10, EXOC3L4, ZNF700,
SLC9A8, ING5, BANF1P2, SRRT, AGER, HPN, CRYGS, DGLUCY, THNSL2, ATF7IP2, KLHDC4, ADHFE1, ZNF862, LPIN3, SH3GL1P3, PTOV1, CXXC1, FAAH, NUDT13, MYO18A, GPT, GBA2, AVIL, C3P1, HEMK1,
AZGP1P1, CNKSR3, AKAP17A, SLC25A42, ERCC5, NISCH, CROCC, ATG4B, FLT4, AC008810.1, AL135745.1, DHRS1, AGAP9, UROC1, MKNK1, GUCA1B, OGDHL, ZNF76, PRR22, SLC25A27, IGHMBP2, LTK, ARVCF, STX16, PFKFB1,
GPBP1L1, CBX7, DBH, CDK3, TMEM63B, NXF1, VPS9D1, HMGB3P10, HERC2P2, RP11-359I18.1, GCKR, LRRC3, GALT, LTB4R, PNN, PALM3, ACADVL, INTS11, PPIL2, CYP4F12, CLCN6, RSAD1, CDH23, SLC66A2, RP11-384K6.6,
TOP3B, HDHD3, RBM39, ZNF266, NINL, AKAP8L, CES3, ZNF789, FHIP1B, CDK11B, PLIN4, THOC1, CAPN3, TYK2, NRBP2, AMT, POU5F1P3, ZNF224, CLEC4M, CHKA, AKAP1, ACBD4, ALAD, ACAA1

Transcription factor: CCDC17 (coiled-coil domain containing 17)
